microRNA set: transcription by RNA polymerase I (GO:0006360)
Species: Homo sapiens
Database: miEAA, GO Annotations indirect mature

microRNAs (226):
hsa-miR-505-5p, hsa-miR-543, hsa-miR-8485, hsa-miR-1277-5p, hsa-miR-5580-3p, hsa-miR-3202, hsa-miR-3191-3p, hsa-miR-1909-3p, hsa-miR-23a-3p, hsa-miR-507, hsa-miR-4802-3p, hsa-miR-18a-3p, hsa-miR-4261, hsa-miR-411-3p, hsa-miR-6127, hsa-miR-190a-3p, hsa-miR-129-5p, hsa-miR-4777-3p, hsa-miR-7845-5p, hsa-miR-30a-5p, hsa-miR-4483, hsa-miR-3164, hsa-miR-575, hsa-miR-1343-5p, hsa-miR-6742-5p,
hsa-miR-23c, hsa-miR-6848-5p, hsa-miR-6801-5p, hsa-miR-6077, hsa-miR-4652-5p, hsa-miR-2682-5p, hsa-miR-3925-5p, hsa-miR-3124-3p, hsa-miR-519a-3p, hsa-miR-4789-3p, hsa-miR-4795-5p, hsa-miR-6808-5p, hsa-miR-664b-3p, hsa-miR-449c-5p, hsa-miR-765, hsa-miR-3179, hsa-miR-6812-5p, hsa-miR-466, hsa-miR-4325, hsa-miR-6820-3p, hsa-miR-329-3p, hsa-miR-744-5p, hsa-miR-1237-5p, hsa-miR-6763-5p, hsa-miR-5698,
hsa-miR-6737-5p, hsa-miR-557, hsa-miR-1976, hsa-miR-4695-5p, hsa-miR-194-5p, hsa-miR-520g-3p, hsa-miR-484, hsa-miR-186-5p, hsa-miR-379-3p, hsa-miR-30d-5p, hsa-miR-26a-5p, hsa-miR-625-5p, hsa-miR-1197, hsa-miR-6893-5p, hsa-miR-1910-3p, hsa-miR-3150a-3p, hsa-miR-423-3p, hsa-miR-4697-5p, hsa-miR-10a-5p, hsa-miR-378a-5p, hsa-miR-19b-3p, hsa-miR-6511a-5p, hsa-miR-6516-3p, hsa-miR-331-3p, hsa-miR-1249-5p,
hsa-miR-328-3p, hsa-miR-891b, hsa-miR-574-5p, hsa-miR-3663-5p, hsa-miR-4723-5p, hsa-miR-3143, hsa-miR-4745-5p, hsa-miR-200c-5p, hsa-miR-4664-5p, hsa-miR-940, hsa-miR-6721-5p, hsa-miR-7106-5p, hsa-miR-493-5p, hsa-miR-760, hsa-miR-1-3p, hsa-miR-199a-5p, hsa-miR-223-5p, hsa-miR-3117-3p, hsa-miR-552-5p, hsa-miR-4739, hsa-miR-579-3p, hsa-miR-4651, hsa-miR-26b-5p, hsa-miR-4525, hsa-miR-6867-5p,
hsa-miR-520h, hsa-miR-6885-5p, hsa-miR-3118, hsa-miR-6129, hsa-miR-3978, hsa-miR-8064, hsa-miR-140-3p, hsa-miR-126-5p, hsa-miR-6806-5p, hsa-miR-4779, hsa-miR-92a-3p, hsa-miR-6747-3p, hsa-miR-134-5p, hsa-miR-362-3p, hsa-miR-4282, hsa-miR-6747-5p, hsa-miR-328-5p, hsa-miR-3175, hsa-miR-556-3p, hsa-miR-4736, hsa-miR-3665, hsa-miR-8060, hsa-miR-3657, hsa-miR-550a-3p, hsa-miR-6133,
hsa-miR-6810-5p, hsa-miR-1293, hsa-miR-7-5p, hsa-miR-4643, hsa-miR-4476, hsa-miR-6716-5p, hsa-miR-6130, hsa-miR-363-5p, hsa-miR-3123, hsa-miR-7111-5p, hsa-miR-6778-3p, hsa-miR-1296-5p, hsa-miR-132-3p, hsa-miR-4707-5p, hsa-miR-589-3p, hsa-miR-4524b-3p, hsa-miR-6756-5p, hsa-miR-6727-3p, hsa-miR-5011-5p, hsa-miR-6766-5p, hsa-miR-7154-5p, hsa-miR-1321, hsa-miR-199b-5p, hsa-miR-3064-3p, hsa-miR-6748-5p,
hsa-miR-130a-5p, hsa-miR-23b-3p, hsa-miR-4676-5p, hsa-miR-99a-5p, hsa-miR-4755-3p, hsa-miR-491-5p, hsa-miR-6798-5p, hsa-miR-6876-5p, hsa-miR-6718-5p, hsa-let-7b-5p, hsa-miR-6846-5p, hsa-miR-486-3p, hsa-miR-1303, hsa-miR-490-3p, hsa-miR-6825-5p, hsa-miR-3973, hsa-miR-6508-3p, hsa-miR-4488, hsa-miR-1233-5p, hsa-miR-1296-3p, hsa-miR-519c-3p, hsa-miR-3941, hsa-miR-342-3p, hsa-miR-6809-5p, hsa-miR-4481,
hsa-miR-519b-3p, hsa-miR-607, hsa-miR-4742-3p, hsa-miR-6763-3p, hsa-miR-649, hsa-miR-608, hsa-miR-4672, hsa-miR-342-5p, hsa-miR-873-5p, hsa-miR-122-5p, hsa-miR-5587-3p, hsa-miR-6878-5p, hsa-miR-6124, hsa-miR-4640-5p, hsa-miR-34b-5p, hsa-miR-4302, hsa-miR-511-3p, hsa-miR-6504-3p, hsa-miR-6871-5p, hsa-miR-298, hsa-miR-6722-3p, hsa-miR-6819-5p, hsa-miR-603, hsa-miR-1207-5p, hsa-miR-1275,
hsa-miR-16-5p, hsa-miR-6797-5p, hsa-miR-7703, hsa-miR-4665-5p, hsa-miR-100-5p, hsa-miR-3680-3p, hsa-miR-96-3p, hsa-miR-3144-5p, hsa-miR-6745, hsa-miR-4266, hsa-miR-939-5p, hsa-miR-4722-3p, hsa-miR-4726-5p, hsa-miR-124-3p, hsa-miR-6783-5p, hsa-miR-216b-3p, hsa-miR-4475, hsa-miR-15a-5p, hsa-miR-5010-5p, hsa-miR-4756-5p, hsa-miR-4763-3p, hsa-miR-4510, hsa-miR-203b-5p, hsa-miR-320a-3p, hsa-miR-450b-5p,
hsa-miR-6870-5p
